Organism: Homo sapiens
Source: Rat Genome Database disease ontology annotations
Evidence codes: EXP inferred from experiment; IAGP association of genotype and phenotype; ISS sequence or structural similarity

Genes annotated directly (1):
- ERCC3 (ERCC excision repair 3, TFIIH core complex helicase subunit): EXP from CTD; IAGP from ClinVar; IAGP from OMIM; 4 more

Disease: xeroderma pigmentosum group B
A xeroderma pigmentosum characterized by that has material basis in mutation in the ERCC3 gene on chromosome 2q14.
Identifier: DOID:0110850
Synonyms: xeroderma pigmentosum, complementation group B; XPB; XPBC
Parent terms: is a xeroderma pigmentosum
